# fasciculation of sensory neuron axon

Organism: Gallus gallus
Source: Gene Ontology annotations
Aspect: biological process
Evidence codes: IEA electronic annotation; ISS sequence or structural similarity

The collection of sensory neuron axons into a bundle of rods, known as a fascicle.

Genes annotated directly (2):
- EPHA3 (EPH receptor A3): involved in, ISS
- EPHA4 (EPH receptor A4): involved in, IEA; ISS

Identifier: GO:0097155
Parent terms: is a axonal fasciculation
